Gene set: PMC3018616__F1
Species: Homo sapiens
Database: Harmonizome dataset PFOCR Pathway Figure Associations 2023
Description: TGFB superfamily signaling pathway (Pathway Figure Optical Character Recognition, )
Study: PMC3018616
Link: https://pfocr.wikipathways.org/figures/PMC3018616__F1.html
Set type: pathway

Genes (8):
- PLG (plasminogen)
- SMAD1 (SMAD family member 1)
- SMAD2 (SMAD family member 2)
- SMAD3 (SMAD family member 3)
- SMAD4 (SMAD family member 4)
- SMAD5 (SMAD family member 5)
- SMAD6 (SMAD family member 6)
- SMAD7 (SMAD family member 7)
